Set: PMC2681001__F1
Species: Homo sapiens
Database: Harmonizome dataset PFOCR Pathway Figure Associations 2024
Description: Biosynthetic Pathway of Coenzyme Q10 (Pathway Figure Optical Character Recognition, )
Study: PMC2681001
Link: https://pfocr.wikipathways.org/figures/PMC2681001__F1.html
Set type: pathway
Association: protein-pathway associations extracted from figures in published literature
Measurement: association by literature curation

Genes (10):
COQ10A, COQ3, COA7, COQ9, COQ2, PDSS1, PDSS2, COQ10B, COQ6, COA5
